Organism: Homo sapiens
Source: ChEA3 tissue library, ovary
Content: genes co-expressed with the factor in samples of this tissue

Co-expressed genes (300):
ZNF701, ZNF816, ZNF28, ZNF649, TMBIM6, ZNF880, CAPZA2, ZNF600, ZNF845, ZNF410, GSKIP, BROX, SRI, ZNF610, TMEM50B, CGRRF1, C6orf62, CDC42, FAM76A, SLC30A7, CXADR, LAMTOR3, PSEN1, SCP2, TM9SF2,
ARFIP1, VPS35, PAFAH1B2, TADA1, TMEM59, FTL, B2M, FAM204A, TMBIM4, TES, RBM7, GNAI3, ZNF184, MRPS10, MIER1, YIPF1, CAPZA1, LIN7C, MFSD8, SHOC2, STK17B, RNF13, SYPL1, TMTC3, SRP9,
DLD, GCNT1, MOSPD1, SDHD, ZNF160, COQ10B, SLC35A1, PPP2R1A, AP5M1, VTA1, TMEM60, ZMPSTE24, CALM2, MTERF1, KANSL2, ASAH1, ZNF271P, ATP6AP2, NUDT19, SLC35F6, TMEM33, MYNN, ZNF808, ZNF528, ZNF350,
ING3, FBXO3, CD164, TMEM14A, STXBP3, LRIF1, ZNF616, TMEM139, ZNF268, CNIH4, YPEL5, ELF1, SET, CHP1, LAMP2, PPP2R5C, EAPP, MED4, RINT1, METTL18, TMEM209, HSBP1, UBE2B, TOB1, YIPF5,
AIG1, TOR1AIP2, COMMD8, NIPSNAP3A, TRAPPC2B, ZNF420, GGPS1, KLF10, LAPTM4A, TMEM35B, ACVR2A, DNAJB9, SUMO1, BLZF1, ATG5, RMND5A, WASHC3, RABL3, DHRS3, PARD6B, ZNF140, C3orf38, RAB18, BCAP29, BKGD,
LEPROT, KLHL28, UBC, ZNF813, EXOSC8, COX16, COXFA4, ARF6, RNF170, CASP2, RP11-330L19.2, TTC39C, MTIF3, PGM3, SLC39A11, TAX1BP1, ECHDC1, MOB4, RPS19, STT3A, MTPAP, ZMYM6, PSENEN, MPZL2, PPP1CB,
VSIG10, NAMPTP1, H3-3B, FASTKD2, ATP6V1G1, CASP3, ZSCAN9, ARL6IP5, PCNP, MPZL3, PEX11B, NDUFA5, CARD16, LMBRD1, DNAJC3, TMEM144, CACUL1, AIF1, QRSL1, SGPL1, RWDD2B, GABARAPL2, IDH1, IFRD1, RO60,
ZNF726, DRAM2, IFT52, BCL10, PAN3, CNOT9, DUSP10, CD58, TRAF6, ORC5, UFM1, TSPAN1, NDUFB2, ARID5B, DNAJA2, TSPYL1, IAH1, ZNF542P, CLIC1, ZNF613, ANXA3, SKIL, ZNF738, DCPH1, TANK,
SPCS1, TMED2, TRUB1, ELF3, TMEM45B, PHYH, SOCS6, SLX4IP, GOLGA7, THAP1, ZNF836, SPCS2, SOX4, BNIP3P17, C2orf76, SAP18, FOXN2, PRELID3B, ZNF606, SMIM30, PDIK1L, ZNF571, DAD1, ZNF573, IFT88,
STX19, FAM114A1, HSD17B11, SGCB, TMSB4X, SRSF3, TRAPPC13, SKP1, CASP1, ST7, ZNF548, ATP6V0E1, TMEM230, ARPC5, HNMT, SELENOK, ALG5, CHMP5, SC5D, ZSCAN31, ZNF625-ZNF20, TXNL1, HBP1, ZC3HC1, CTD-2583A14.9,
COMMD6, CIBAR1, PDCD10, UBXN2B, TM2D1, TMBIM1, SEC22B, GSTK1, COMMD2, BAG5, PGGT1B, ZC2HC1A, CPSF3, CD63, LY86, MLH3, SDCBP, CCNC, SEC22A, UBE2D4, SNX27, RNFT1, ASF1A, PRDX3, VPS26A,
ERGIC2, APOOL, ABRACL, COPS4, RAP2B, DCUN1D1, NPC2, MOSPD2, VPS50, CNOT4, WTAP, PNRC2, EIF4E, DSTN, TIMM8B, THAP5, RP11-64D22.1, DNAJC15, SRGAP2B, IFNGR1, SEPTIN2, TMEM267, CWC22, CCDC126, COMMD10

Transcription factor: ZNF468 (zinc finger protein 468)
